Organism: Canis lupus familiaris
Source: Gene Ontology annotations
Aspect: biological process
Evidence codes: IEA electronic annotation

Genes annotated directly (3):
- B2M (beta-2-microglobulin): involved in, IEA
- TAP2 (transporter 2, ATP binding cassette subfamily B member): involved in, IEA
- TAPBP (TAP binding protein): involved in, IEA

Further genes annotated to more specific terms (11):
- A0A8I3NRG2
- A0A8I3P952
- A0A8I3RZ11
- A0A8I3S4T9
- AZGP1 (alpha-2-glycoprotein 1, zinc-binding)
- DLA-12 (MHC class I DLA-12)
- DLA-79 (MHC class Ib)
- DLA88 (MHC class I DLA-88)
- LOC100683099 (UL16-binding protein 1)
- LOC119876868 (DLA class I histocompatibility antigen, A9/A9 alpha chain-like)
- P18466

GO term: antigen processing and presentation of endogenous peptide antigen via MHC class I
The process in which an antigen-presenting cell expresses a peptide antigen of endogenous origin on its cell surface in association with an MHC class I protein complex. The peptide antigen is typically, but not always, processed from a whole protein. Class I here refers to classical class I molecules.
Identifier: GO:0019885
Synonyms: endogenous peptide antigen processing and presentation via MHC class I
Parent terms: is a antigen processing and presentation of peptide antigen via MHC class I; is a antigen processing and presentation of endogenous peptide antigen
Child terms with annotated genes: antigen processing and presentation of endogenous peptide antigen via MHC class I via ER pathway (11)
